Organism: Arabidopsis thaliana
Source: Plant Cistrome DAP-seq (O'Malley et al. 2016)
Assay: DAP-seq on native, methylated leaf genomic DNA
Peaks: 2915
Target rule: peak summit from 1,000 bp upstream to 200 bp downstream of the gene start

Genes with a peak near their start (1031):
A/N-InvB, AAH, ABCB21, ABCB23, ABCE1, ABCG11, ABI2, ACD2, ACHT5, ACP4, ACR8, ACR9, ACS2, ACYB-2, ADC2, ADF6, ADF7, AFH1, AGL102, AGO9, AGP15, AGP22, AHL22, AILP1, ALDH3I1,
ALN, AOC3, APC6, APE2, APG8H, APL3, APX1, ARF18, ARF19, ARGOS, ARI11, ARK2, ARP4, ASE2, ASL9, ASY1, AT-HSFA7B, AT1G01270, AT1G01320, AT1G01453, AT1G02660, AT1G02670, AT1G03010, AT1G03720, AT1G04150,
AT1G04480, AT1G04645, AT1G04720, AT1G04990, AT1G05136, AT1G05410, AT1G05550, AT1G05650, AT1G05770, AT1G05780, AT1G05860, AT1G06002, AT1G06070, AT1G06170, AT1G06330, AT1G07520, AT1G07700, AT1G07870, AT1G07885, AT1G07970, AT1G09421, AT1G10280, AT1G11940, AT1G12170, AT1G12180,
AT1G12230, AT1G12490, AT1G12990, AT1G13530, AT1G13780, AT1G13830, AT1G13840, AT1G14430, AT1G14990, AT1G15290, AT1G15730, AT1G15740, AT1G15800, AT1G15810, AT1G15970, AT1G16740, AT1G16790, AT1G17910, AT1G19060, AT1G19070, AT1G20070, AT1G20870, AT1G20875, AT1G20880, AT1G20890,
AT1G21835, AT1G22065, AT1G22600, AT1G23220, AT1G23724, AT1G23890, AT1G24160, AT1G25520, AT1G27050, AT1G27290, AT1G29670, AT1G30170, AT1G30440, AT1G30690, AT1G31319, AT1G31550, AT1G33420, AT1G33810, AT1G33910, AT1G34041, AT1G35220, AT1G41920, AT1G42120, AT1G42440, AT1G43624,
AT1G43680, AT1G50140, AT1G50630, AT1G53690, AT1G54260, AT1G54355, AT1G55210, AT1G56220, AT1G60080, AT1G60095, AT1G60340, AT1G60890, AT1G61100, AT1G61640, AT1G62290, AT1G62301, AT1G63340, AT1G63640, AT1G64140, AT1G64142, AT1G65870, AT1G66290, AT1G66330, AT1G67238, AT1G67390,
AT1G68650, AT1G69000, AT1G70185, AT1G70190, AT1G70750, AT1G71110, AT1G71210, AT1G72175, AT1G72240, AT1G73110, AT1G73490, AT1G74060, AT1G74360, AT1G74940, AT1G75060, AT1G75070, AT1G75560, AT1G75570, AT1G75717, AT1G76460, AT1G76770, AT1G77040, AT1G77880, AT1G78230, AT1G78760,
AT1G78850, AT1G78880, AT1G78882, AT1G78890, AT1G78895, AT1G79030, AT1G79470, AT1G79570, AT1G80130, AT1G80745, AT1G80831, AT2G01023, AT2G02660, AT2G05632, AT2G05760, AT2G07687, AT2G10020, AT2G11405, AT2G13720, AT2G15500, AT2G15555, AT2G15640, AT2G16450, AT2G18520, AT2G20830,
AT2G20835, AT2G21380, AT2G21520, AT2G23020, AT2G23270, AT2G23650, AT2G23970, AT2G23985, AT2G25260, AT2G25520, AT2G26610, AT2G29070, AT2G29500, AT2G29510, AT2G29670, AT2G30060, AT2G31210, AT2G31560, AT2G32200, AT2G32560, AT2G32970, AT2G33250, AT2G33280, AT2G33360, AT2G34050,
AT2G34060, AT2G35612, AT2G35880, AT2G36350, AT2G36370, AT2G37980, AT2G38500, AT2G39950, AT2G40430, AT2G40640, AT2G40800, AT2G41231, AT2G41250, AT2G41480, AT2G41770, AT2G41780, AT2G42100, AT2G42150, AT2G42690, AT2G42700, AT2G42960, AT2G43120, AT2G43340, AT2G43370, AT2G43560,
AT2G43580, AT2G44660, AT2G44830, AT2G45520, AT2G45530, AT2G45590, AT2G45685, AT2G46000, AT2G46320, AT2G46380, AT2G46580, AT2G46735, AT2G46890, AT2G47360, AT2G47370, AT2G47380, AT3G01085, AT3G01310, AT3G01400, AT3G01472, AT3G01880, AT3G03828, AT3G04000, AT3G04850, AT3G05080,
AT3G05150, AT3G06142, AT3G06470, AT3G06530, AT3G07190, AT3G07425, AT3G07460, AT3G07568, AT3G07830, AT3G08740, AT3G08762, AT3G09032, AT3G09035, AT3G09140, AT3G09870, AT3G10415, AT3G11830, AT3G12150, AT3G12290, AT3G12545, AT3G12590, AT3G12685, AT3G12835, AT3G13510, AT3G13650,
AT3G13800, AT3G13880, AT3G14410, AT3G14840, AT3G15200, AT3G15220, AT3G15351, AT3G15356, AT3G15585, AT3G16820, AT3G17020, AT3G18640, AT3G18770, AT3G20015, AT3G20300, AT3G20640, AT3G21140, AT3G24780, AT3G24840, AT3G26511, AT3G26890, AT3G27210, AT3G27400, AT3G27770, AT3G28193,
AT3G28310, AT3G28420, AT3G29791, AT3G31051, AT3G32030, AT3G32940, AT3G41761, AT3G42060, AT3G42380, AT3G42660, AT3G43270, AT3G44380, AT3G44704, AT3G45040, AT3G45050, AT3G45093, AT3G46430, AT3G46540, AT3G48900, AT3G49210, AT3G49230, AT3G50340, AT3G50650, AT3G50651, AT3G50751,
AT3G50780, AT3G50910, AT3G51140, AT3G51870, AT3G52860, AT3G53470, AT3G53950, AT3G54000, AT3G54804, AT3G55570, AT3G55573, AT3G55735, AT3G56250, AT3G56320, AT3G56330, AT3G56370, AT3G56390, AT3G57060, AT3G57062, AT3G57370, AT3G57680, AT3G57810, AT3G57880, AT3G57980, AT3G58730,
AT3G61260, AT3G61270, AT3G61826, AT3G61827, AT3G61947, AT3G61950, AT3G62060, AT3G62220, AT3G63020, AT3G63210, AT3G63240, AT3G63270, AT3G63290, AT3G66652, AT4G00590, AT4G00975, AT4G01130, AT4G01328, AT4G01330, AT4G01460, AT4G01895, AT4G02800, AT4G04190, AT4G04957, AT4G07380,
AT4G07524, AT4G08035, AT4G10010, AT4G10940, AT4G11410, AT4G12210, AT4G14200, AT4G16155, AT4G16500, AT4G16510, AT4G16750, AT4G17350, AT4G17453, AT4G17560, AT4G17670, AT4G19470, AT4G20930, AT4G21740, AT4G22485, AT4G23000, AT4G23635, AT4G24025, AT4G24030, AT4G24170, AT4G24290,
AT4G25070, AT4G25090, AT4G25260, AT4G25580, AT4G25730, AT4G26365, AT4G26490, AT4G26555, AT4G26770, AT4G26860, AT4G27450, AT4G28240, AT4G29000, AT4G29310, AT4G30770, AT4G30780, AT4G30830, AT4G30940, AT4G31441, AT4G31470, AT4G31480, AT4G31615, AT4G32030, AT4G32960, AT4G34300,
AT4G34750, AT4G34790, AT4G34975, AT4G35320, AT4G35335, AT4G35720, AT4G35725, AT4G35730, AT4G35750, AT4G35880, AT4G36052, AT4G36245, AT4G36520, AT4G37440, AT4G37850, AT4G38480, AT4G38660, AT4G39110, AT4G39360, AT4G39404, AT4G39420, AT4G39530, AT4G39630, AT4G39985, AT4G40011,
AT59, AT5G01030, AT5G01215, AT5G01760, AT5G01990, AT5G02070, AT5G02080, AT5G02340, AT5G02580, AT5G03310, AT5G03350, AT5G03360, AT5G03890, AT5G05050, AT5G05480, AT5G05880, AT5G05910, AT5G06970, AT5G06980, AT5G07675, AT5G07940, AT5G07970, AT5G09620, AT5G11230, AT5G12220,
AT5G13310, AT5G13560, AT5G13920, AT5G14230, AT5G14690, AT5G14790, AT5G14880, AT5G15853, AT5G15948, AT5G15950, AT5G16250, AT5G17110, AT5G17270, AT5G17350, AT5G18140, AT5G18590, AT5G19100, AT5G19930, AT5G19940, AT5G20181, AT5G20430, AT5G20500, AT5G21020, AT5G21280, AT5G21940,
AT5G22315, AT5G22520, AT5G22590, AT5G23280, AT5G23330, AT5G23610, AT5G23700, AT5G24155, AT5G24610, AT5G24810, AT5G24820, AT5G24870, AT5G25340, AT5G27920, AT5G33330, AT5G33393, AT5G33421, AT5G35405, AT5G35730, AT5G35910, AT5G37570, AT5G38300, AT5G39010, AT5G39020, AT5G40050,
AT5G40060, AT5G40250, AT5G40500, AT5G40700, AT5G40855, AT5G40860, AT5G41670, AT5G41675, AT5G41680, AT5G41940, AT5G42635, AT5G43185, AT5G44040, AT5G44050, AT5G44270, AT5G45210, AT5G47190, AT5G47430, AT5G47435, AT5G47635, AT5G48220, AT5G48740, AT5G49120, AT5G49138, AT5G49920,
AT5G51110, AT5G52330, AT5G52550, AT5G52552, AT5G53230, AT5G53940, AT5G54860, AT5G54865, AT5G54940, AT5G55180, AT5G55440, AT5G55840, AT5G56220, AT5G56240, AT5G56260, AT5G56460, AT5G57000, AT5G57080, AT5G57410, AT5G57580, AT5G57885, AT5G57887, AT5G58110, AT5G58610, AT5G59020,
AT5G59360, AT5G59540, AT5G59613, AT5G59616, AT5G60700, AT5G61240, AT5G61590, AT5G61997, AT5G62030, AT5G62570, AT5G63040, AT5G63180, AT5G63380, AT5G63500, AT5G64590, AT5G64780, AT5G64790, AT5G65030, AT5G65130, AT5G65470, AT5G65820, AT5G65920, AT5G66053, AT5G66240, AT5G66290,
AT5G66480, AT5G66770, AT5G67455, ATERDJ3B, ATH9, ATHM3, ATLP-1, ATMS1, ATPXG2, ATRER1C1, ATS, ATSIK, ATTPS6, AXL, AZI1, BAG7, BBX16, BBX28, BBX9, BEH1, BEH4, BES1, BETA-VPE, BGAL1, BGAL10,
BGAL12, BGLU11, BGLU13, BGLU4, BIM2, BIO2, BON1, BON2, BOR4, BPEp, BPS2, BRG2, BRM, BRU6, BT2, BT5, BXL2, bZIP48, BZIP61, BZR1, CAD5, CAS1, CAT8, CBF4, CBSX4,
CCA1, CCoAOMT1, CDT1B, CER1, CES, CESA2, CESA5, CESA6, CHLM, CHR42, CIA2, cICDH, CIP1, CIPK9, CKX5, CLE25, CLE45, CLPB4, CMPG2, CNGC6, COL1, COL4, COL9, COR314-TM2, COR47,
cpHsc70-1, CRF6, CRLK1, CRN, CRR7, CSY3, CXIP2, CYCA1;2, CYP709B2, CYP71B23, CYP86C1, DAF1, DAN1, DCP2, DDF1, DEG2, DGK3, DI21, DMS11, EBS1, ECT10, EDA2, EDR1, EDS16, ELF5A-1,
ELF9, emb2458, emb2734, emb2742, EPC1, ERD14, ERF14, ERF2, ERS1, ERS2, EXL3, EXO70A1, EXO70A2, EXO70H4, EXPB1, FAB1D, FAD2, FBH3, FBR12, FBS4, FD1, FdC2, Fes1B, FHL, FIB2,
FLA12, FLA17, FLA9, FMO GS-OX1, G3Pp4, GALS1, GAMMA CAL1, GAMMA-ADAPTIN 1, GATA11, GATA7, GAUT3, GBF2, GBF3, GBSS1, GGH1, GGT1, GH9B12, GH9B18, GID1B, GLCAK, GLP10, GLR3.5, GLR5, GLTP1, GLY3,
GolS2, GolS3, GOX2, GRF9, GRP2B, GT2, GTE2, GTE7, GUT2, GXM2, HA2, HAM4, HB-1, HD2C, HEME1, HLL, HSFA3, HSFB2A, HSFC1, HTA9, HY2, HY5, IAA10, IAA11, IAA13,
IAA9, ICS2, INT4, INV-E, iPGAM1, IQD1, iqd2, iqd32, Iqd4, KAK, KIPK, KT1, KUP11, KUP3, LAC16, LAF3, LAS, LBD18, LBD4, LBD41, LCBK2, LGO, MAP1A, MAP65-1, MAP65-2,
MBD4, MCM6, MDAR4, MEE50, MEF18, MES1, MGP3, MIPS1, MIR156h, MIR166a, MIR447a, MKP2, MLP168, MRLK, MT2B, MTHFR1, MYA1, MYB11, MYB118, MYB120, MYB17, MYB56, MYB94, MYBL2, NAC004,
NAC019, NAC044, NAC066, NAC3, NAGS2, NAS2, NEF1, NEK4, NET2B, NET3A, NF-YB2, NG1, NGA2, NIA1, NIMIN-3, NPSN11, NRAMP1, NRPB6B, NRT2.3, NSP2, NTF2A, NUDT16, NUP1, OASA2, OCT5,
OFP1, p24delta5, PABN1, PAD1, PAO1, PAP1, PAPS3, PCME, PERK15, PERK5, PEX3-1, PEX6, PFC1, PHO1;H1, PHR1, PHT4;5, PHYB, PI4K GAMMA 4, PIL2, PIP3, PIPK11, PLDALPHA1, PLS, PnsB1, PnsL4,
POM1, PPa5, PRB1, PSBTN, PUB45, PUB9, PUP10, PYE, RAB1A, RABA4B, RABA4C, RAD23A, RAD9, RAV1, RBL, RBL14, RBP47A, RBP47B, RBR1, RCI3, RDUF1, RFL1, RGF6, RHA2B, RHD3,
RHF2A, RLP28, RLP38, RLP39, RLP42, RNS2, ROC4, ROL5, RPK1, RPK2, RPN1A, RPS15, RPS17, RRP41, RSH2, RSL4, RSZ21, RTFL15, RTFL17, RUL1, RUS2, SBE2.2, SBH2, SCPL49, SERK4,
SFC, SGR9, SHV3, SHY2, SIG4, SK2, sks3, SLAH2, SNRK2.10, SNRK2.4, SNRK2.7, SPD1, SPIK, SPL1, SPL12, SPL8, SQE3, SRG3, STO, STOP1, STY17, SUR1, SUVH7, SYN1, TAF6B,
TBL10, TCP11, TCP9, TFIIB, TIC, Tic62, TIL, TIP1;3, TMM, TMN1, TPPH, TPPI, TRM9, TT4, TTN10, TUA5, TY1, U49.1, UBC25, UBP15, UBQ10, UGT71C3, UGT71C4, UKL3, UMAMIT10,
UMAMIT4, UMAMIT40, UMAMIT47, UP6, USP, VAD1, VEL1, VHA-A, VHP2;2, VLN1, VMA10, WAKL2, WDL1, WIP3, WRKY11, WRKY13, WRKY21, WRKY32, WRKY39, WRKY47, WRKY64, WRKY67, XIH, XIK, XK-1,
XLG1, YLMG1-1, YUC8, ZAP1, ZFN2, ZIF1

Regulon: TCP11 binding targets
Family: TCP
Product: TCP family transcription factor
GEO sample: GSM1925648
